Organism: Homo sapiens
Source: Harmonizome dataset Guide to Pharmacology Chemical Ligands of Receptors
Set type: ligand (chemical)
Association: receptor-ligand (chemical) associations by expert curation
Measurement: association by literature curation

Genes (7):
GRIK1 GRIK2 GRIK3 GRIK4 GRIK5 SLC1A2 SLC1A3

Set: [3H](2S 4R)-4-methylglutamate
Link: http://www.guidetopharmacology.org/GRAC/LigandDisplayForward?ligandId=4075
